# pore complex

Organism: Danio rerio
Source: Gene Ontology annotations
Aspect: cellular component
Evidence codes: IDA direct assay; IEA electronic annotation

A protein complex providing a discrete opening in a membrane that allows the passage of gases and/or liquids.

Genes annotated directly (1):
- aep1 (aerolysin-like protein): part of, IDA PMID:26711430

Genes annotated directly: part of, IEA (4):
apnl pdzd11 tspan33a tspan33b

Further genes annotated to more specific terms (10):
c6.1, c6.2, c7a, c7b, c7bl, c8b, c9, prf1.7, prf1.8, prf1.9

Identifier: GO:0046930
Synonyms: pore
Parent terms: is a membrane protein complex
Child terms with annotated genes: membrane attack complex (10)
